Organism: Mus musculus
Source: miEAA, GO Annotations indirect mature

microRNAs (22):
- mmu-miR-106a-5p
- mmu-miR-124-3p
- mmu-miR-136-5p
- mmu-miR-138-5p
- mmu-miR-141-3p
- mmu-miR-15a-5p
- mmu-miR-1936
- mmu-miR-19b-3p
- mmu-miR-200a-3p
- mmu-miR-20b-5p
- mmu-miR-219a-5p
- mmu-miR-291a-5p
- mmu-miR-291b-5p
- mmu-miR-338-5p
- mmu-miR-339-5p
- mmu-miR-466f-3p
- mmu-miR-467f
- mmu-miR-669d-5p
- mmu-miR-683
- mmu-miR-7b-5p
- mmu-miR-9-5p
- mmu-miR-92a-3p

microRNA set: mRNA transcription (GO:0009299)
